Organism: Homo sapiens
Source: Rat Genome Database disease ontology annotations
Evidence codes: EXP inferred from experiment

Genes annotated directly (3):
- CHRNA1 (cholinergic receptor nicotinic alpha 1 subunit): EXP from CTD
- CHRND (cholinergic receptor nicotinic delta subunit): EXP from CTD
- CHRNE (cholinergic receptor nicotinic epsilon subunit): EXP from CTD

Disease: Congenital Myasthenic Syndrome, Fast-Channel
Identifier: DOID:9006988
Parent terms: is a congenital myasthenic syndrome
Child terms with annotated genes: congenital myasthenic syndrome 1B (1); congenital myasthenic syndrome 3B (1); congenital myasthenic syndrome 4B (1)
